Transcription factor: MTA3 (metastasis associated 1 family member 3)
Organism: Homo sapiens
Source: TFLink, small- and large-scale evidence (part 1 of 4)

Targets (11223):
FBXL4, ITPR1, BUD31, TTC12, RFC2, SFXN2, ATXN1, DNAJC21, SLC49A4, NR3C1, CGB3, CYP46A1, PCNP, CCDC124, SLCO2B1, FPGS, TOR1A, PGBD4, KLF10, ANKRD16, VASN, SNRNP27, C4orf33, MLF1, INPP5F,
OSBPL6, SLC25A46, PNKD, PSMD7, DRD1, LZTR1, CCL25, C2, HAUS6, PEPD, TANC1, SBDS, PPP1R16B, ELAPOR1, L3MBTL2, DPM1, SNAPIN, TAF8, ZNF562, RPS15, KCNK15, PDZD7, MOCS2, SLC25A27, PNO1,
FAM222B, THG1L, GHITM, CADPS, DDX39A, WDR62, ACKR2, RNFT2, PPP5D1P, RABIF, SLIRP, IFT22, TIGD6, TMEM140, ZBTB17, MAST1, ZNF710, ALDH1B1, SLC5A11, MOB1B, DMAC2L, RSF1, ERN1, TEP1, VEPH1,
SLC7A7, EFEMP2, LYAR, RAP2B, CEP83, CCDC148, TXNIP, TIAL1, FARS2, MEX3C, ZNF460, CDK2AP2, NME9, FKBP4, CALCRL, ACTR5, CYP2S1, MAP4K2, ZNF24, SKP1, KIAA0513, BCL6B, EIF4EBP2, EEA1, PRELID1,
HDHD2, ZNF319, CBARP, POP1, PSMA7, ZC3HC1, CYP11A1, CCDC174, CPSF7, OLFML2B, RAD51C, KLK8, TAOK2, C11orf97, HAGHL, VARS1, ZSCAN21, CCDC13, LETMD1, EML6, OPA3, AMPD3, LRR1, TIMCC, ZNF674,
C2orf81, SLC23A1, RUVBL2, CREB1, H1-4, ZNF564, NME6, NXF1, RNF157, FICD, SCAF1, DCXR, PM20D2, TTC13, PLEKHA7, LIN9, AZIN2, SHCBP1, ISOC2, PPP1R14C, RAB3A, MAP1S, MAD2L1BP, PLEKHH3, KCP,
DCUN1D5, IRF2BP2, UCHL5, NUS1, SSR2, PLEKHB1, DAG1, SLC16A13, NOC2L, ZNF404, LRRC37B, THOC6, SLC39A13, PCGF6, MIA2, CBLL1, TRAJ32, ZDHHC24, BTN2A1, POPDC2, CEP126, CARNMT1, PLEKHG1, DCAF10, MAT2A,
ZNF487, FZD3, ZSCAN23, RPS3A, ADGRD1, RBM10, DCLRE1C, NFKB2, MED30, CLASP2, LCK, MAPK8IP1, ZW10, CENPC, PIGK, SYNJ1, KAT7, TLL2, ZRSR2, MYLK4, LMF2, ATG12, TMT1B, ZNF383, RAP1GAP,
IRF2BPL, COLEC11, PIEZO2, HIRIP3, TRAPPC9, RRS1, RABEPK, SPC24, ZCWPW2, VILL, NPM3, FRMD4B, UVRAG, INO80D, IKBKE, ANAPC2, AREG, TUBGCP5, RFPL4B, ILF3, STXBP2, SH2D6, EVA1B, NGRN, AAMP,
UBA1, THAP9, XBP1, SFTA2, YTHDF2, PARP15, UPF3A, DLX2, PRMT1, SGPL1, HPGD, MOGS, NRF1, ZNF619, CDK14, NARS2, TLN1, MARCKS, NFATC2IP, ACTA2, MTF1, BOLA3, RAPGEF3, AKT1, ATXN7L2,
TMEM248, HEYL, SNX25, PYCR2, TP53I11, ALKBH3, ZNF12, CMSS1, PDS5A, FDX1, MCM7, FIZ1, HERC4, ARHGAP5, RPL34, CLSPN, DNAI4, NLRP1, GPR107, ZDHHC14, SCAF11, DHODH, LETM2, DENND2A, LY86,
EFHD2, ZNF783, DNTTIP1, ZFP91-CNTF, SP4, CIDEB, GATAD2B, EFCAB12, IGLV1-51, ODC1, ACTMAP, SLC26A6, COPS3, RBM47, TMEM45A, FBLN2, SLC39A2, AK2, MTFR1, CHIT1, TGFB1, PIGP, SPOUT1, HSD17B4, TRMT13,
ZNF300, SPG7, CEP162, PSKH1, CPT2, DBP, MCM8, NFRKB, POLR3F, ACBD4, TSLIG3C, CACYBP, ZGRF1, MGAT5B, IL16, ZFP62, RGL2, EED, NCR2, ATG9B, RELL1, DYNLL2, PPP1R15B, SHF, KCNK6,
SUMO2, NEDD1, TRAF6, EEF1B2, C11orf71, SPIN2B, SLC22A23, CMTR2, CNOT2, TK2, BEND3, TOMM22, CCDC9, MED17, FAHD1, SNX17, HLX, JSRP1, SRSF9, CCP110, ADAMTS14, MAN1A2, CDHR3, ENTPD4, CDK16,
FOXL2, HAUS7, VEGFA, PIGN, PPIF, PEX16, STXBP3, CTBP1, EPB41L1, ST6GAL1, NOXO1, LAMC1, VSTM2L, CXCL16, C12orf76, FURIN, AHCTF1, GET1, ATP6V1E2, PRSS51, ZC3H12C, FEM1A, HNRNPA3, PRPS1, TRIM27,
SLFN12L, TXNDC16, NBAS, TNFSF9, TACSTD2, POU2F2, TUBB, TACC3, SLC25A30, BRMS1, CXCL2, PIK3CB, S100A1, NEIL1, PDE7A, TMEM79, MZT1, CD24, OGT, ANKRD17, NEK7, CDC42SE1, EGR4, TMEM132B, ZNF615,
IPO8, NR0B2, AP4B1, NMUR1, CD320, RAB3IP, GDF5, TRAJ41, PFN2, MTLN, TMEM259, CARD10, DRC3, DAPP1, SRRD, DDR1, EIF2B3, STARD7, VGF, ARHGAP28, FER, RPAP2, DYNLRB2, ARHGAP23, ART4,
ACSM1, RASSF1, F11R, EZH1, WDPCP, C18orf32, EPS8L2, RWDD3, CNTROB, SLC2A5, SMIM10L1, HDAC10, PRAME, TMEM14A, TBC1D13, SLC38A8, C10orf71, F2RL3, SMYD4, FANCL, ZFAND1, CDCA3, ARMC2, MRPL58, JAK1,
ATP5MF, ASS1, FMC1, GRIPAP1, TMEM267, EPN2, CDK2, ISCA1, PPP4R3B, HENMT1, RMND1, YARS1, TMEM65, SEC24C, NPAT, VPS37B, PAQR8, NONO, THOP1, SIRAL1, EXOC6, RNF220, CPNE3, TAPBP, TNFSF10,
COQ10B, RXYLT1, COL9A2, IL4R, PLEKHA3, ECH1, SRP54, RYR1, SMIM14, RNASEH1, ATF1, MLF2, ADK, SLCO3A1, UQCRH, GYG1, ARHGAP18, TXNDC5, MRPL47, PFAS, IL21R, BFSP2, BRAT1, CXCL8, SIX2,
RPS6KA5, ILF2, LENG1, SP2, FAIM, LDHC, VANGL2, CD70, PYGM, TSPYL4, MYO6, C12orf60, U2AF1L4, MADCAM1, LZIC, RALGAPA2, MACROD1, PLAA, TAP1, UBP1, COPA, HNRNPM, CEP44, ABHD5, TRABD2A,
TSPAN14, ABCB10, LRRC63, NCR1, ZNF786, CLTA, MAPRE1, PHLDB1, KDSR, PLBD2, TMEM120B, TRIAP1, SLAMF9, RPS21, MYL9, KCNQ5, OXTR, CANT1, SACK1E, KCNC3, TRAJ30, RILP, UPK2, TPST1, ECI2,
BMERB1, ZSWIM1, WDFY2, NEURL2, RBM22, CITED1, SAMD11, GSDMA, MUC3A, SLC4A11, LSM7, USP33, ZNF7, PPP1R13B, IGLV2-23, BAD, MIGA1, PTPA, UBR5, RAB35, TAF10, RRP1B, YLPM1, PIH1D1, COL8A2,
PSMD8, ABCC5, VAV1, BCKDHB, LRWD1, GINS1, ANKRD11, MRFAP1L1, MNS1, CYB5R5, LENG8, RCSD1, PGAP4, ARMC1, PRKCQ, NDUFA13, GAPVD1, MRPL27, HPX, RBM17, ZNF226, NACC2, CEACAM8, ZNF571, NDUFS5,
PPFIA4, MRC2, ADCK5, TTLL9, PRR14, PALS2, RWDD4, CRACD, POLD1, ZNF234, CXCL3, NOP58, XPO6, BCL7C, MTF2, LAT2, RAB11B, STX16, COMMD3, PIP4K2C, IL17RD, COP1, HSD11B1L, ZNF775, UFL1,
SRR, PRDM1, SPRTN, ANKRD40, VWC2, UNC5CL, C1orf116, PPP4R2, C3orf86P, APLNR, CCNA2, RNF121, ASIC1, TPRKB, SRP72, FUCA2, RTCB, F8, DNAJC5, UTP15, POLR2C, GM2A, ITPA, PDCD6, GTF2H5,
PPIE, KIF27, DERL3, MARCHF8, CHD4, LURAP1, FAM91A1, CACNA1G, DIXDC1, MGAT2, TRAM1, NAMPT, ECE1, HP1BP3, MANBA, ADGRV1, TRAJ26, FAM204A, BLOC1S2, CCDC9B, MAP2K4, PRRG4, XK, SLC2A4RG, BRCA2,
RAB39B, TRIM69, MAP4, CLN8, CATSPERT, ART5, UBTF, RBBP4, CCNE1, CIMAP1D, PADI2, TICAM2, ZNF713, YWHAH, SOCS6, HMGCL, KDM1B, MED4, SERPINI1, HACD2, STYXL1, ZNF318, SRM, POLE3, EIF5A2,
RPS29, TLE5, SLC25A40, PRADC1, ZNF268, SNAI2, PPP1R11, LEPROTL1, TIMMDC1, AAMDC, ZNF649, PCDH1, ATG16L1, SH3BGRL, SEPTIN2, PSD, SHC1, NDRG1, EFNA4, TMEM233, WASHC5, HPS6, CORO6, B9D2, DENND4B,
AGL, COX17, MYLK3, MOB3A, VCPKMT, REXO1, RNASET2, OGG1, TMEM131, KTI12, TIMM10, DMAP1, SDR39U1, PPP6R1, DONSON, KCNK1, BCAN, PRR19, ATP2B4, MAPK8, SVIL, TOM1L2, SREBF1, BBS2, RPL23,
TSSK6, RSPH1, MATR3, HDAC11, MIF, RGL3, WIPF3, ATG16L2, DNAJB5, FTL, ZKSCAN8, USP4, H3-4, FRAT1, USP37, DCLRE1A, SLC39A4, SNX5, FAM217B, ZNF585A, PPP1R35, SIRT2, PER1, HAUS8, HNRNPH2,
DLL1, BCL9L, DHX9, ZNF230, KRT18, CHAMP1, DIRAS1, MMP24OS, ZNF681, OGFOD1, PDS5B, ITPRID2, FHL3, MRPS23, SEC62, LGI4, TRPV2, R3HDM2, LYN, ZNF579, RASL11B, SLX4IP, POC1A, RNF145, RER1,
CPSF6, KBTBD6, CXXC5, ENOPH1, LRRC8E, RAD54B, G0S2, ASXL2, DEDD2, DDX25, UBR2, PEBP4, TMEM115, AURKA, EXOSC7, PHF1, WDTC1, ZNF500, CCZ1, ALDH16A1, ATN1, GDI2, ZNF507, CCNB1IP1, CLIP1,
NAT9, HELZ2, TTLL12, PIP4P1, HMBOX1, RANGRF, CBLIF, CTSK, NCLN, SECISBP2L, ZNF326, TBC1D16, BAX, DPAGT1, NET1, TSPO, MAPK1, MOAP1, NMNAT1, ZNF93, TMX2, RAD17, RNF113A, SMIM13, VPS29,
ZNF277, HNRNPD, SNX18, STAT3, TRAM2, IL6, GOLGA3, SHC2, TAF9B, GLCCI1, CCDC7, COMT, TRIM21, TRMT5, NUDT16, NR1H2, TAOK1, MRGBP, ANPEP, KMT5B, ICE2, RPS10-NUDT3, C12orf43, STX11, RPS14,
ZBTB1, KIAA0825, RGS12, TXN2, MAPK6, RBM27, S1PR2, PIGS, TMC6, MYCN, CLK1, SERTAD3, WDFY4, CNKSR3, FLCN, USP34, CBFB, ARHGEF1, RNF103, ALAS1, EDC3, ATP13A2, ZNF281, ADAT3, C18orf54,
NLGN1, SENP1, TNNI3K, DDX19B, WTAP, CLINT1, ATAD2B, SATL1, SND1, MCUR1, SEPTIN12, IFT172, ZFP37, BCL2L11, CDS2, SPATA24, SHFL, PPIL2, POT1, EIF1AX, TSNAXIP1, ZNF569, GOLGA8A, TNPO2, RUBCN,
SF3B3, PTRHD1, ATP5F1C, ANTXRL, LARP6, DUS1L, RAB30, FMO5, PGM2, RTP3, PPP1R15A, C3orf85, SCT, DNAH7, PLAG1, METTL26, THUMPD1, PGRMC1, GPRC5A, CFAP410, IFT122, HPS1, ARL13B, SERINC4, PAXBP1,
AANAT, HNRNPR, CEP57L1, MSRB1, MRPL22, PRMT3, PUDP, MLEC, PRSS8, CES2, DOHH, SQSTM1, KLK12, POLR2I, SLC9A8, CHEK2, DENND1B, ABHD4, MRPL57, CTTNBP2NL, MRPL12, ABHD11, GANC, CRISPLD2, MLH3,
SP9, TMEM235, SHLD3, POLD3, C14orf93, TJP2, DLGAP5, SUPT6H, CENPI, SLC39A6, VPS11, PSMA4, ANKRD36B, SEMA3G, FCRLB, DICER1, ACP6, TXNDC11, ABCC3, SIPA1L3, FANCE, UQCC6, MARCHF6, INPP5D, LCMT1,
EYA3, CLASP1, RSRC1, CEP350, MAP3K20, WIPI2, TPI1, DYNLT3, SH3BGRL3, KLHL23, HIVEP2, TIMM8B, DTWD1, CLPB, DPY19L1, CUL3, HMBS, PCTP, TRAFD1, DDX56, ANKLE2, RNF214, WAC, UBLCP1, H2BC1,
LYSMD3, TRAJ29, SEPSECS, MPZL3, BCL2L1, IST1, DQX1, ZFYVE9, BLTP1, MSH2, TMED10, H2AZ1, DNAJB6, SSR1, GLO1, RHBDD3, RAP1B, REX1BD, NOTCH1, IPPK, NECAB3, MAK16, PIF1, SCAMP1, ZC3H14,
UBFD1, TOR1B, XPO4, CFAP184, RUSC2, RINL, C1orf50, BPHL, NENF, KLHL5, TMEM107, ERP27, PRKACA, MINPP1, SLC35F5, WASF3, FH, PRPF40A, FAM43B, CDC25C, PRLH, APTX, RAB11FIP2, SEMA4C, FBXO42,
NAT10, KRABD2, UQCC2, RRP12, RPS15A, TRMT10B, APPBP2, LY6G6D, CUL2, RNASE11, RAD51AP2, RRP9, NCKAP1, DNAJA3, VTI1B, PTPN21, HBE1, MOSPD1, RNF31, PBX3, QTMAN, FBXO48, ALG3, ZBTB22, DDX31,
TSC22D2, HSPA13, WDR47, NQO2, TCHP, PATZ1, LRRC46, ZNF224, ZBED4, CREM, PCK2, NLRP6, PAK1IP1, MCTS1, PXT1, LRG1, ZDHHC7, CSNK1A1, MLLT6, UBR4, ANKRD23, HSBP1L1, SULT6B1, REV3L, ZNF616,
AURKC, MEPCE, TAGLN2, CADPS2, SPR, PBX4, RDH14, RPL5, FAU, RHBDF2, RARG, CUTA, DHDH, EXTL2, REEP3, GTPBP3, PILRA, PPP1R3G, B3GNT4, CHST2, TTC4, MYORG, TRDJ1, TRIM28, MRPS18C,
SLK, ARHGDIB, TMEM145, DAZAP1, TPCN2, TMEM70, LMTK2, GLCE, GATM, CDCA4, SNCG, CBX8, TINAGL1, C2orf15, MMP15, PPIA, EXOC2, REXO2, ASB3, AASDH, MROH6, ORMDL1, RANBP2, CA14, MYO18B,
AP1G1, NRBF2, SLFN5, SPSB2, NEU4, CHLSN, ZRANB3, HIVEP1, R3HCC1, CCDC137, EXOSC10, H1-10, FAM193B, TMEM240, TAPBPL, ENDOV, STAG1, MOSPD2, NYAP1, GLRX2, PPP1R3D, MARK3, AKAP7, SLC34A3, CHRM4,
HK3, ATG7, HNRNPU, CDC20B, CCHCR1, EPS15, TCF15, PDP2, SLC5A2, PRF1, PLGRKT, FXR2, PAN2, HYAL2, LRRC74B, TSPYL2, PI4KA, GTF2F2, ABHD14B, NSMCE2, MEIS1, TRIM4, HDAC4, MAPK7, ERCC3,
APOA2, ZNF524, ERMP1, FCAMR, CTH, POLR2G, SMDT1, ANKMY2, ZNF561, MCTP2, PAWR, SLC25A33, HSD17B12, GNG10, TMEM254, COX11, SELENOF, TBL2, ZNF670, PIM1, CACTIN, TRAJ12, ALG8, PRH1, NXT1,
PEF1, SVIP, ACIN1, SETD1B, PLSCR3, CENPP, SORL1, EEF1E1-BLOC1S5, ZNF669, BBS4, CTSL, PYROXD1, SERTAD1, CNPY2, CCDC116, RAVER2, FAM222A, CSNK1E, DBT, TAS2R14, NTHL1, TSC2, SLC46A3, ANAPC15, C9orf72,
BAG4, RIOX2, TSEN34, UEVLD, TMC8, IGHMBP2, VCF2, MRPL38, DNAI1, HEPH, TRAPPC2B, ADAT2, ASL, ZNF593, SPRR2A, B3GNT7, ZNF587B, BBS9, ATP5MC3, EXT2, DOCK6, MRPL4, DDIT3, STT3A, RBL1,
H1-2, FUT1, SDHC, CORO7-PAM16, TMEM41B, ARB2A, LAS1L, ZNF417, MRM1, ACTB, EBPL, LPCAT2, RNASE12, MAP2K2, NPB, CARD6, TRABD, CLP1, TYW1B, COX7C, CD3G, TNFRSF10B, CCRL2, MFSD12, CES3,
HNRNPUL2, RAB3IL1, BAK1, CUL9, RNF166, AKAP3, SIGMAR1, FAM184A, PAGE5, NTN3, G3BP1, CTU1, FBXO36, CEP63, RNF130, MKKS, KIFC1, CHD8, URGCP-MRPS24, RAB40C, CDIN1, SAMTOR, CHCHD3, TRIM38, GRWD1,
SMAD4, RHOT2, NFX1, SUCO, KIF1B, DAZAP2, DNAH2, PCGF2, RTCA, ZBTB3, MIB2, BARD1, ITGB3, RBM6, RNASEH2C, RAB5B, DUSP16, CAPZA1, INTS11, KRTAP12-1, CALM1, CTSZ, GNPAT, ITGB8, ZNF582,
LETM1, TBC1D17, SPRED2, PAF1, FSCN1, MTFR2, BLOC1S5-TXNDC5, TCF25, HSPA14, FBXO25, PLD2, SMC5, ATP6V0D1, BTBD9, NBR1, PPP1CA, FAM3C, BLVRA, CEP152, HILPDA, MGP, YIPF4, SLF1, ZSCAN32, LRGUK,
RNF8, UXS1, TYW3, PRELID2, IRS2, NMRK1, CALM2, TMEM131L, JRKL, APOL6, H2BC14, CCND3, ATP6V1H, PGBD3, TNNC2, LOXL3, LEF1, KIF4A, AXIN1, EIF6, GSR, RUNDC1, GFOD2, PABPC1L, TUBA1B,
PRDX3, B4GALT3, TAF6, PAK2, TMEM116, CSTF1, UBE4A, LSM14B, AGER, OCRL, CCDC194, CFL2, ZC3H15, CBR1, P2RY1, KIF5A, CBX5, REPIN1, SMAD6, ATG2A, SHMT2, MYO3B, NDUFB1, NUP210, TULP4,
SENP3, CLU, NFS1, GCFC2, B3GALT6, GJD3, PLLP, SLC2A1, ZNF608, NAV2, DCLRE1B, TAF5, NICN1, MAPDA, AGA, TNK1, EIF3H, RAD23B, TTC23L, NPHS1, RASD1, CHAT, DHX8, TRAV5, MB,
GABARAPL2, ARAP1, KMT5A, MRPL50, DPH3, EIF3M, IL12RB1, COA1, NKX3-2, L1CAM, TRMT61A, MAPK12, TGIF1, PAQR4, FDX2, BBLN, FANCC, NEBL, ZC2HC1C, GTF3C1, ATP5F1E, LIMA1, RPA2, KLF2, GIMAP6,
TCF19, TENT5B, AIFM1, DDX46, GDPD3, RILPL2, RNF10, IFNLR1, BTK, DMBX1, MESP1, CDC14B, PTS, UPF1, SERP1, SFRP5, PRRC2A, DRAP1, IGLV3-19, ADPRM, MTOR, MRAP2, ABI2, MAN2C1, TMEM53,
CD69, SCO2, CD36, COX20, CHURC1-FNTB, HYI, ZNF567, YTHDF1, JADE3, ARL3, SZRD1, RPL36A-HNRNPH2, RFX1, ADCK1, TMEM273, TDG, ARAF, DSP, BRMS1L, NAGA, MRPL13, BTF3, LAMTOR2, PLK3, PKIG,
TMEM109, GBX2, CCDC136, ZNF253, SGCB, RETSAT, ARMCX1, PCBP1, CAGE1, ESS2, ATP5ME, INO80B, C21orf58, STAP2, BTBD2, ZFPL1, ZNF514, MED12, ZFP1, ZDHHC18, LSM5, CYB5R4, EEPD1, SIGLECL1, IKZF5,
RBBP7, GINM1, SPPL2B, DGCR2, CPEB2, SLC25A11, SERINC1, TXLNA, SBK1, MAGEF1, IL4I1, BAIAP2, ETV6, DYNC1LI1, RAB23, MCRIP1, FBXO27, METTL21A, SLC35A3, ACOX1, RIPOR3, SELENBP1, MXD4, MSGN1, ENDOD1,
KIF3C, PEX3, PMF1, INTU, ALKBH8, OCSTAMP, TVP23A, ADAMTSL5, HERPUD1, EDN2, RBM14, TEX22, OTUD7B, RIT1, NAA20, STK17B, PLK4, LYRM7, MIB1, EIPR1, NUB1, NECAP2, HSPA4L, ORAI3, CENPE,
HEXIM2, TBC1D1, CLCN3, ACKR3, RAP1GDS1, CDC42EP2, FKBP15, KATNAL2, EIF4H, ZMYM6, ELP1, TMEM101, PIGC, EPS15L1, CDK5, KLHDC10, SELENOO, BTN3A2, SPTY2D1, ANG, RAB3GAP1, YIPF5, CAMLG, TMEM256, SETD3,
GNL3L, RXFP4, ADAMTS4, LRRK1, UNC13B, ELOVL3, ARFIP2, NOB1, NOL8, RC3H1, PAGE1, BMAL2, ZZZ3, ABLIM2, FOXO1, PSEN1, WIPF2, SKIDA1, NEIL3, WRAP53, TRAPPC6A, SBSPON, AFG1L, ID1, MRPL18,
PIP4K2A, SMCO1, GPR37L1, ACTR10, GPR160, ANAPC5, IREB2, SECISBP2, MBTPS1, SETDB2, LEPROT, MMADHC, GLE1, BIRC3, SAMSN1, PEX7, ZNF414, ZDHHC8, SRSF10, ARMC9, RCCD1, TBC1D2, SP140, GMCL1, KLF13,
TMEM128, MCAT, PSMC1, FNDC4, ZBTB12, LRRC42, H1-0, CCT3, IDE, ANKRD24, WWC2, RP2, TTC23, BARHL1, SRCAP, TRAPPC12, FOXA3, CDC6, LHFPL5, SUB1, IFITM2, RRP15, URB1, EID2B, POLR1G,
CSF1R, TRAK1, GRHPR, CTPS2, B4GALT4, BTF3L4, CIMIP4, TCP11L1, TRIOBP, ALG2, TAF9, C11orf68, C19orf48P, ZBTB7B, METTL2B, TEC, WBP2, FAM50B, MED16, DNAAF8, EME1, PLXNA3, SMIM10L2B, OLA1, EFHD1,
USP36, CENPA, CAVIN1, CCDC85B, FAM149B1, CCNG2, NUFIP1, PARP14, ULK3, LONP2, DRAM2, TCAIM, MCM4, RNF215, GON7, TMBIM6, MARCHF7, PSENEN, SNAPC5, EBAG9, CDKN2AIP, MTX2, NME4, PPP1R12C, DRC7,
SH3BP5L, WDFY1, NOTUM, CKS2, DIPK2A, SPTB, PNMA1, TIRAP, ARMCX5, GDF9, TTYH3, ZNF621, PCNX4, NDUFB10, RBPJL, HIRA, BTD, IQCE, GLIPR2, STK38, YWHAB, FBRSL1, ZNF43, SNX1, PRR13,
TRIM67, PRKAG2, FOXN3, KCNG1, CEP19, USP48, LMNTD2, BLOC1S5, AGAP3, CLIP2, KCMF1, TRGV8, IGLJ3, JAZF1, DCAF6, CFAP144, TLK2, PGGHG, C6orf52, HCCS, DNAJB1, COPE, DPCD, CATSPERD, KCNJ4,
ACAT2, METRN, EIF2B2, SLC25A20, MICB, AP5B1, WEE1, FLT1, GATA2, RPSA, ACTR3C, PEDS1-UBE2V1, CYP2U1, SLC45A1, ZNF785, MAP3K8, MAFA, CHKB-CPT1B, PIWIL4, CCN3, CTU2, DHX34, L2HGDH, CC2D2B, MAP2K5,
STX10, ME2, ZC3H11D, PIP4K2B, COX6B1, EMILIN2, SHOX2, RHBDF1, CENPQ, SAMHD1, MRPL30, BTAF1, GALP, CRYL1, ADCK2, ARID3A, ITGB1BP1, NCCRP1, SARNP, ZNF575, PLEKHA5, HSD11B2, SMIM8, MYL4, NBPF9,
E2F2, ZNF483, CD48, DGKH, LNP1, MTHFD2, GTF2A1, USP25, PPP1R26, FILIP1L, TMF1, SESTD1, ACAD10, SNAPC4, GAS2, POLG2, CFAP61, CLUH, ATG14, CYB5B, MTHFS, KLK2, TTC9C, NQO1, IMMP1L,
ZNF688, CDC26, ARHGEF3, RABGEF1, NSFL1C, GCK, CASP2, IL1A, RELA, TMEM209, MMS19, GCDH, GZMM, PCGF1, CD63, ABR, ANKIB1, EIF2D, ARL1, SNRPA1, GDF1, CILK1, TGIF2-RAB5IF, TRIM45, SLC44A1,
TNFRSF17, CCDC82, SYT7, SACM1L, MIMS1, CAD, SAMD10, RPS19, ZNF441, RPL17-C18orf32, S100A4, OPRL1, SNRPE, CCDC150, MRPL46, TUBA1C, TBX21, WDR11, VEGFB, SLC25A5, JAG2, NUP160, SLCO4A1, ATMIN, EEFSEC,
CHSY1, SRXN1, DHTKD1, GJC2, CEP85, HCST, TEAD4, TXNDC2, TRAJ42, RTN4R, DOCK7, SMU1, NT5M, TET2, ADPRHL1, HNRNPK, COA7, CGB5, IFRD1, REV1, TRIM11, CREBL2, USP19, TMEM219, CHRNB1,
CMPK1, RPL7A, DYNC2I2, PDCD5, FCHO2, MTG1, MAGOHB, PFKL, BMPR2, DNAAF10, TBC1D9B, ZNF630, CSNK1G1, TUBE1, GMEB1, KRT10-AS1, TAB2, CALM3, NETO2, UNC50, ARPC1A, BRPF3, KLHL10, SH2B1, DPH2,
ITGB3BP, FBXO46, BPNT2, RPL3, DOK1, EFCC1, BLM, LIMS1, ZNF225, TRAPPC13, SLC17A2, YWHAZ, KDM5C, ANAPC7, NAA11, WDR6, ASH2L, IGLV2-33, TRAPPC10, FZD1, STARD9, GPR148, KNL1, LITAFD, LMNB2,
CHAC2, ACAD11, GSPT1, WDR86, CAPN5, ZNF787, PCIF1, ENTPD5, MLNR, CYP2R1, TMEM82, SNRPF, MRE11, FAM76A, VPS72, VMA12, ENTPD6, LY9, SEC23B, IRAK2, TEPSIN, FBXO41, TMEM200B, TCOF1, LACTB2,
TEAD1, COPG2, CDKN2B, SAP30BP, DUSP5, ALKBH5, MSC, RBP5, SRSF3, DDX18, C9, PSMC5, TRIM25, LTV1, DNAAF19, SBF1, PDIA5, ARID2, TMEM170B, EEF1AKMT3, HSPA5, VTA1, TRIP6, NDUFV2, SIRT4,
E2F6, PPP6C, ZNF30, TMEM268, WDR45, CCN1, SLC45A3, ULK4, DNMT1, INKA1, MRPS26, BCAT2, GPBP1, BBX, SNX30, ZNF501, PPHLN1, ASB7, ATF7IP, INO80E, ANKRD9, ZNF598, AARS1, KMT5C, NDC1,
COG8, GYPC, AMN1, RBX1, LXN, PGD, DHRS13, RIDA, PKN1, TLCD4-RWDD3, H2BC5, TUT4, PRXL2C, ATG101, WNT7B, STX18, TBC1D12, ERICH3, LRRC57, PAFAH1B3, SAXO1, CSTB, RANBP6, MTA3, INSIG1,
ARID3B, ANKRD13B, TFB2M, IL1RAP, FOXL2NB, EXOC8, SIN3B, FNDC11, SEC14L4, PIGM, BSDC1, ZNF503, EME2, GBGT1, FAXDC2, ITGA2B, EXD3, PPP1R13L, RAD52, NUDT17, ZNF852, HSD17B10, TEKTIP1, SFXN4, EAPP,
MICOS10-NBL1, HERPUD2, BRI3BP, DGKA, CRADD, CNPY4, TDP2, SEMA6B, EFCAB7, PTPMT1, SNX8, EIF2S3, PDF, USF1, IGLV6-57, GP1BB, CAMKMT, TBC1D8, LIAS, CCDC71, PAQR3, PPP1R3E, WDR36, MGAT4A, USF3,
ARMC7, SLC25A53, CPS1, NUDCD1, P2RY6, VRTN, CPNE9, MIOS, DOCK2, POLR3E, MTIF2, TRAJ35, GARNL3, TTC6, NDUFB11, DVL3, PORCN, BCAM, ZNF576, RHPN2, IGSF9, ST8SIA1, TOMM40, SLC25A21, NABP2,
GCLM, ARFGAP1, GFM2, SPAG7, DESI2, ATXN1L, MYO19, SNPH, OBI1, ZNF747, GPBAR1, CLIC5, PSMG4, NAGK, EIF1AD, GID4, PPAT, LMTK3, FZD4, TNPO1, KIFBP, GSDMD, THRSP, PPP2R5A, MAP2K7,
THAP3, KLHDC2, IRAK4, GXYLT1, SYNGR2, PLEKHN1, PSIP1, TAF4, TRAPPC8, RRAGA, YBX1, TSC1, USPL1, NEK4, DYRK1B, HLTF, C17orf75, ILRUN, NEFH, FSTL3, ANP32E, KIAA1549, IMPACT, PARP2, TRAJ31,
FREY1, CCNK, COX6C, TIGD1, L3MBTL4, RARS2, METTL16, TMSB10, NECTIN1, MRPL53, PAM16, TBCCD1, PRND, SLC3A2, FOSB, GTF2H1, NHEJ1, ARL6, KLC2, SERBP1, HECTD3, DERL2, CD101, PLBD1, PACS1,
TMEM25, VSIR, MANF, HOXA5, PSMA5, TACO1, SNRPC, BRWD1, BRIP1, WDR5, INTS10, NOL11, USP40, STAU2, LCAT, MDH1, PCNX3, SFSWAP, BUB1B, YPEL1, PANK2, PCM1, PRPSAP1, FAM193A, SELENOS,
HMGN4, HSPG2, PRRG2, SHPK, ST6GALNAC1, PLCB3, H2BC21, AP3D1, CYTH1, GTPBP6, DDX55, GMPPB, DRC10, UBL3, DHX30, PLEKHA8, NCAPG, ARMC5, CD81, PIK3C3, DNAJC8, PRIM2, MRPS12, REEP5, SLC7A6,
PCYT2, MUC1, RBFOX2, AGPS, EDEM1, CPNE7, PRPF6, ALOXE3, IQCB1, EXOSC3, ANKMY1, GABPA, SNX15, CHPT1, TAF3, SS18, SP1, CISD2, ARIH1, MFAP1, WDR12, C1GALT1C1, SLC35D1, IDNK, CD1D,
MLLT3, TMEM135, UBE2G2, SPAG9, TMTC3, BLMH, GMNN, C10orf53, TTC19, TSPAN18, ADAMTS6, TIPIN, SLC12A6, NEDD4, RPP21, QSOX1, EPPK1, CDK7, PRR14L, DRC11L, IL40, NRL, COMTD1, ITPR3, SLC38A12,
PIKFYVE, LRRC27, SUCLG2, HLF, ZNF597, UFD1, ARL2-SNX15, COX15, FCRL5, H3-3A, FANCB, ADSL, BAG6, CRELD2, C1orf74, PPP1R14A, CLEC16A, PRPF3, VHL, RIOK2, CHI3L2, TSPAN10, TMEM177, CTF1, SEC11A,
IRF2BP1, SERPINE1, NCAPG2, CHERP, KCNH2, KCNAB3, MVD, ABITRAM, MFSD6, ZC3H12A, BAP18, ETV2, PALM, PHF13, ANXA2, AOC1, THAP1, SMCR8, NHERF1, SLTM, ERH, YTHDC2, CHAC1, WSB1, SCN4B,
LY6G6F, ISOC1, ARHGAP45, HSD17B8, SMIM7, PHTF1, NUP188, FOXS1, ORAI2, KCNA7, BFSP1, NFYA, PCID2, XKR9, E2F8, PTGER1, OSBPL8, IL23R, RAG1, ACTN1, RASSF6, ZBTB5, TOB2, PPM1D, TRAJ47,
SCARA5, CPAP, UQCC1, DHX36, ELP6, AIP, APOC2, ZFP90, DHX37, ADAM22, LIMD2, DHRS3, ERCC4, ZIC2, DDX6, ANKRD49, XPR1, SUMF2, FAM218A, DIABLO, EPC2, HTR1A, TMSB4X, TMEM184C, DEF6,
CFAP43, MYH10, PEX39, ENOSF1, SUPT3H, GART, ZNF518A, MARCHF2, CNOT6, B4GALT2, EMC9, USP51, ADORA2A, SMARCE1, AVIL, CPQ, PHKA1, OAF, CCNB2, TNFRSF8, TTYH2, RANBP3, ARV1, PRP4K, OTX1,
MVB12A, TRAJ43, DHCR24, ZNF791, NUDT22, SRSF7, TMEM247, PLS1, XAB2, TLE3, TRAPPC1, ODF2L, DSCR4, TAS1R1, TMEM117, RIF1, E4F1, AP2A2, CCDC93, POLRMT, USP2, DDI2, ATG5, AQP11, L3MBTL1,
JCHAIN, DYNC2LI1, STIMATE, STAM2, GRPEL2, ATPAF1, KDM6A, BRD10, SH3BGR, CCAR1, SUPT7L, MCCC1, TRAF4, HAUS5, FUS, GMFB, USP5, KIF5B, XRN2, FAM86B1, RECQL4, RNMT, AZIN1, ASAP2, MRPL39,
MAPK9, VPS35L, SAXO2, MOCS1, DDX42, LTBP3, ZNRD2, FANCA, MCM2, OTUD5, NDUFA1, MRPL1, PIK3IP1, ATP5PD, CCDC171, OGFOD3, GTSF1, BICRA, JMJD7, ZNF212, CRACDL, PRKCE, EIF3L, FBXL9P, DNAJC1,
RAB1A, SERINC5, RPS20, MCOLN1, XRCC4, METTL18, LUC7L3, TMEM52, DNM3, ACD, METTL22, ATXN7, DENND3, PLXNB3, CDC42, BMI1, RFXANK, LSM1, AKAP11, IGLV4-69, NCOA4, SPINK4, ZSCAN29, HIGD2B, IRF1,
FASTKD5, SBNO2, USP10, P2RX4, CATSPERE, WRAP73, DBNL, TREML2, DHX35, CTR9, AIRE, DPH6, BAG5, SBF2, IRAG2, BLOC1S4, TET1, USP3, GIT2, AGFG1, CLSTN3, DIDO1, KLLN, C9orf78, PTGER3,
CENPU, UQCRC2, UBE2T, ZNF774, NUDT6, ANKRD13C, CCT4, CDK1, HELLS, ZBTB33, GLDC, QPRT, CACNA1A, ZBED5, SUPT5H, VPS25, KIF13A, RTN4, VPS54, ZNF572, WDR54, MID1IP1, ASB1, UBR1, PDCD1LG2,
FLYWCH2, FHL1, AGPAT5, ZNF250, SELPLG, DENND6A, PAQR5, ZNF511, ZNF32, KEL, PNPLA7, GFUS, MEIG1, RNF39, AAR2, CCL3L1, SAP30L, CTDSPL, MYDGF, MASTL, TMIE, LUC7L2, TSSC4, UBL5, UFSP2,
SUGCT, ADAM10, RAB27A, FAM151B, SCD, RNF170, OR4D11, GEMIN8, TIGD7, LNPK, DHFR, SELENOW, NT5E, RPL36A, AFF1, CPED1, DNAAF11, PPM1H, NDUFA3, NOS1AP, SKIC8, SSC4D, RAB11FIP1, GSC2, PAXX,
CTDSP1, SLC9D1, RNF4, STX12, ATP6V0A1, ZNF736, PROS1, PCSK9, PTGFRN, C2CD2L, TRIM35, CEP76, KCNE3, NANOS1, GLA, PLOD3, MAP2K3, SRPK2, BIK, BRI3, HSPA1A, TIMM21, PARP4, RASIP1, KLHL17,
LTK, PIGX, TENT4B, MLLT11, WDR38, KCNJ11, URB2, THOC3, LIG1, EFNA1, C11orf96, CEBPB, RELCH, LEPR, CCZ1B, ARG2, RPP25, SEC61A2, TM9SF3, UBE2H, PRMT5, YIPF2, TSPAN19, SETMAR, SLC2A8,
MSANTD4, CD55, SARAF, MAPK8IP2, ANKRD63, RBKS, NPM1, MRPS27, SLC35F3, BST2, NR6A1, ZNF267, DCUN1D3, EGLN2, REEP4, SRP14, MRPL48, TATDN3, MAP3K1, SYNGR3, SSBP3, GNA12, RNF139, LMNB1, ORC6,
DNMT3B, PIDD1, TSPAN31, NPHP4, DEDD, HMCES, ZNF740, GFPT1, PPP3CA, HOXB6, SDF4, INPP5B, EFCAB13, TMEM181, CAPN2, RALBP1, ASPHD2, RABEP2, DNMT3A, ADCY7, ZNF547, GTSE1, COMMD2, RELB, LSS,
MRPL17, ZMIZ1, ZNF513, OGDH, OMA1, CSNK2A2, GIPC2, MTMR12, ZSCAN2, PLPP6, KLHDC7B, MERTK, ARRDC1, PDCD6IP, NRIP3, EPC1, MED10, PRSS27, NEDD4L, KATNB1, MTFMT, TMEM127, RING1, ZNF551, TMEM45B
